# monocarboxylic acid biosynthetic process

Organism: Homo sapiens
Source: Harmonizome dataset GO Biological Process Annotations 2025
Set type: biological process
Association: gene-biological process associations from curated gene annotations
Measurement: association by literature curation

The chemical reactions and pathways resulting in the formation of monocarboxylic acids, any organic acid containing one carboxyl (-COOH) group. (Gene Ontology, GO_0072330)

Genes (65):
- CYP7A1 (cytochrome P450 family 7 subfamily A member 1)
- LPL (lipoprotein lipase)
- ACSF3 (acyl-CoA synthetase family member 3)
- SRR (serine racemase)
- GATM (glycine amidinotransferase)
- OSBPL3 (oxysterol binding protein like 3)
- SBDS (SBDS ribosome maturation factor)
- SLC27A5 (solute carrier family 27 member 5)
- MCAT (malonyl-CoA-acyl carrier protein transacylase)
- ACSM3 (acyl-CoA synthetase medium chain family member 3)
- ABCD3 (ATP binding cassette subfamily D member 3)
- ACSM6 (acyl-CoA synthetase medium chain family member 6)
- PNLIPRP3 (pancreatic lipase related protein 3)
- FASN (fatty acid synthase)
- OSBPL1A (oxysterol binding protein like 1A)
- ACACA (acetyl-CoA carboxylase alpha)
- AMACR (alpha-methylacyl-CoA racemase)
- ACOX2 (acyl-CoA oxidase 2)
- MLYCD (malonyl-CoA decarboxylase)
- PLA2G1B (phospholipase A2 group IB)
- PARK7 (Parkinsonism associated deglycase)
- PNLIPRP1 (pancreatic lipase related protein 1)
- ACSM5 (acyl-CoA synthetase medium chain family member 5)
- CBR4 (carbonyl reductase 4)
- HSD3B7 (hydroxy-delta-5-steroid dehydrogenase, 3 beta- and steroid delta-isomerase 7)
- PER2 (period circadian regulator 2)
- ACACB (acetyl-CoA carboxylase beta)
- ACLY (ATP citrate lyase)
- OXSM (3-oxoacyl-ACP synthase, mitochondrial)
- OSBPL9 (oxysterol binding protein like 9)
- CYP27A1 (cytochrome P450 family 27 subfamily A member 1)
- ACSM4 (acyl-CoA synthetase medium chain family member 4)
- HOGA1 (4-hydroxy-2-oxoglutarate aldolase 1)
- ACSM2B (acyl-CoA synthetase medium chain family member 2B)
- ALDH1A3 (aldehyde dehydrogenase 1 family member A3)
- ACMSD (aminocarboxymuconate semialdehyde decarboxylase)
- HTD2 (hydroxyacyl-thioester dehydratase type 2)
- ACSM2A (acyl-CoA synthetase medium chain family member 2A)
- NDUFAB1 (NADH:ubiquinone oxidoreductase subunit AB1)
- PNLIPRP2 (pancreatic lipase related protein 2 (gene/pseudogene))
- CYP8B1 (cytochrome P450 family 8 subfamily B member 1)
- CYP46A1 (cytochrome P450 family 46 subfamily A member 1)
- XBP1 (X-box binding protein 1)
- ALDH1A2 (aldehyde dehydrogenase 1 family member A2)
- CYP7B1 (cytochrome P450 family 7 subfamily B member 1)
- LIPC (lipase C, hepatic type)
- BAAT (bile acid-CoA:amino acid N-acyltransferase)
- LIPG (lipase G, endothelial type)
- ACSM1 (acyl-CoA synthetase medium chain family member 1)
- GAMT (guanidinoacetate N-methyltransferase)
- OSBP (oxysterol binding protein)
- AKR1D1 (aldo-keto reductase family 1 member D1)
- OSBPL2 (oxysterol binding protein like 2)
- ELOVL4 (ELOVL fatty acid elongase 4)
- ACOT8 (acyl-CoA thioesterase 8)
- ABCB11 (ATP binding cassette subfamily B member 11)
- OSBPL7 (oxysterol binding protein like 7)
- SLC27A2 (solute carrier family 27 member 2)
- SYCP2 (synaptonemal complex protein 2)
- HSD17B8 (hydroxysteroid 17-beta dehydrogenase 8)
- AKR1C4 (aldo-keto reductase family 1 member C4)
- PNLIP (pancreatic lipase)
- CYP39A1 (cytochrome P450 family 39 subfamily A member 1)
- HSD17B10 (hydroxysteroid 17-beta dehydrogenase 10)
- OSBPL6 (oxysterol binding protein like 6)

Link: http://amigo.geneontology.org/amigo/term/GO:0072330
